# chondrocyte differentiation

Organism: Canis lupus familiaris
Source: Gene Ontology annotations
Aspect: biological process
Evidence codes: IBA biological aspect of ancestor; IEA electronic annotation; ISS sequence or structural similarity

The process in which a chondroblast acquires specialized structural and/or functional features of a chondrocyte. A chondrocyte is a polymorphic cell that forms cartilage.

Genes annotated directly (3):
- RUNX1 (RUNX family transcription factor 1): involved in, IBA; IEA
- SOX9 (SRY-box transcription factor 9): involved in, IBA; IEA; ISS
- TGFB1 (transforming growth factor beta 1): involved in, IEA; ISS

Genes annotated directly: involved in, IEA (15):
ADAMTS12, ADAMTS7, BMP4, BMPR1A, CCN3, CREB3L2, MUSTN1, NFIB, NPR2, OSR1, RUNX2, RUNX3, SLC26A2, WNT2B, WNT5B

Further genes annotated to more specific terms (5):
SULF2, ATF2, SULF1, NPPC, BMPR2

Identifier: GO:0002062
Parent terms: is a cell differentiation; part of cartilage development
Child terms with annotated genes: chondrocyte development (4); chondrocyte differentiation involved in endochondral bone morphogenesis (3)
